Transcription factor: AGO2 (Argonaute 2) (part 2 of 3)
Species: Drosophila melanogaster
Database: TFLink, small- and large-scale evidence

Targets, continued:
dbr, Reps, Cipc, eIF3k, Ero1L, CG14777, beat-IIIa, vex, Axud1, CG5966, CG2162, pav, bur, CG32458-RA, Calr, Sin3A, Ppcdc, ftz-f1, flfl, baz, dpr10, mol, CG13907, CG3328, chk,
Orcokinin, CG9706, Srg1, fs(1)N, Ndc80, vri, CG10602, Cyp6a22, CHOp24, CG12520, CG9645, Mob2, so, Tgi, Scsalpha1, ND-B8, elB, CG3589, Galphas, CG6870, Tomosyn, ldbr, CCKLR-17D3, Vap33, CG13917,
spen, CG33170, sm, Samuel, bchs, nuf, CG33329-RB, ec, Scgalpha, nrm-RA, CG7477, Syx6, Dek, nxf4, Pask, TORIP, hfp, CG13510, tun, CG30389, CG14220, side-V, sav, EMC4, Elal,
p38b, Tbcd, trx, CG13748, Lk6, hid, mi, MP1, Pur-alpha, dpr11, Lhr, beag, kek4, tsu, tyf, kermit, Hs2st, Caf1-55, disco-r, CG15308-RB, S, Cadps, CG12391, CG14647, CG15717,
Ddr, P5cr-2, E3, Prx6a, moody, Alg9, CG8547, CG10669, X11Lbeta, CG13484, egl, PolQ, sll, Dg, CG42542, CG17838-RF, Vrp1, Rrp4-RA, CycD, CG6236, CG14234, eIF2gamma, drm, Tom7, Fife,
CG43759, NTPase, hiw, Rox8, CG5793, wcy, Sil1, M1BP, VhaAC45, CG14778, CG12010-RB, CG32369, CG31626, ACXD, RpL34b, CG7368, CG12128-RA, rumi, Cpsf160, CG5880, CG13168-RB, pst, caup, Alg13, msi-RB,
CG12608, Sf3b2, spz, Tsp42Ed, CG34021-RA, ATPsynB, cert, CG34313, CG11839, Pdp, CG17224, alph, Ace, CG8066, Act5C, ea, PpV, Thd1-RA, Gbeta76C, Sld5, slgA, Hsc70-5, POLDIP2, CG11071-RA, CG1622,
prtp, CG8067, CAP, CG5555, mad2, CG7222, CG2794, asrij, Hsp70Ba, CG2767, Agps, CG3984, Bem46, CkIalpha, RpL35A, alpha-Est9, CG18170, Edem2, CG12853, Pak3, CG7484, CG14755-RA, Hcs, ATP8A, FER,
CG31848-RA, Mnn1, CG17739, Chi, CG42340, Fen1, Dlic, NK7.1, CG13896, Hr78, l(2)tid, side-VIII, CLIP-190, rept, CG13511-RA, Hgsnat, CG10999-RB, Dpck, Charon, Glos, CG42709, CG17127-RA, Ppox, Gyg, CG1628,
Pfdn6, CG15922, CG32512, Eb1-RA, sws, Atpalpha, rad-RB, gl, sax-RB, CG3706, Spc25, mahe, CG11788, Proc-R, CG5676, nrv3, alpha-Catr, eg, CG8818, mbc, Pmi, CG8195, CG14434, RpS8, Tap42,
Pu, Cyp9c1, CG1105, CG12177, TkR99D, hop, CG8839, Smyd4-3, mts, Rm62, deltaCOP-RB, spir, pix, Iris, CG5273, CG6044, Nepl16, CG7646, Diedel, Snx21, Syn, E(spl)mbeta-HLH, CG9030, Bro, Sarm,
mRpS26, Acsl, CG9917, Gmppa, flw, CG6805, nub, CG32436, Alh-RI, Coop, AlkB, Tdg, RpL38, CG42568, U4-U6-60K, CG45101, CG33474-RA, dpr2, Rab40, TTLL12, ihog, Adf1, Mekk1, CG10260-RB, Atg16,
Rab5, CG32521-RA, grp, Taldo, CG32100, RpL39, Golgin245, Lerp-RA, Arfrp1, JMJD7, GlnRS, mRpL15, mRpL18, Hipk, c(3)G, CG4592, Prp38, pre-mod(mdg4)-J, msl-3, nito, unc-5, pre-mod(mdg4)-T, sax-RA, 4E-T, BTBD9,
GABA-B-R3, Tollo, Tsp42Ef, FASN1, Fkbp59, Sod3, Nt5a, l(3)82Fd-RQ, Sgt1, CG8441, Ets97D, Aats-gly-RB, CG15460-RB, Elys, ATPsyngamma, SppL, Dyb, dsx, CG33155, nonC, Gdi, BcDNA.GH03108, CG5850, GstT3, CG8155,
dpr5, nwk, stck, CG4995, CG11768-RA, CG44837, comt, CG43954, CG14321-RA, lqfR, CG15561, Aef1, senju, na-RD, eIF4E7, CHES-1-like, meng, Eno, Dhit, Chc, fsd, Lim3, CG14253, CG34107, sun,
CG44257, CG42740-RA, SNF4Agamma, Adck1, Rab23, CG4210, Ttd14, CG14995-RD, nAChRalpha7, CG13599, CG4882, CG34370, CG11777-RA, CG11839-RA, CG8468, Nedd4, CG6791, CG7054, CG10413, CG17681-RA, Uba1, trsn, Polr2M, DppIII, Muted,
Chro, CTCF, wts, CG17735-RB, CG2225, cnn, Tak1, Atg18b, HmgD, CG11679, AGBE-RA, tim, Pvf3, CG1440, Trf, step, rngo, CG2640, CG33543-RC, CG14042, slp1, CG13743, CG15307-RA, CG9839, Rift,
CG8671, Fili, Grip71, Orc1, Shab, f-cup, SIFaR, pre-mod(mdg4)-B, Btk, Sik2, CG1671, Hat1, CG11658, CG8112, chm, CG2003, tra2, Tsp29Fb, CG31522, CG13970-RA, shi, CG34179, RfC4, CG10934, Tango14,
SerT, AsnRS-m, jvl, Trf4-1, Saysd1, CG13151-RA, CG32625, sol, CG31729, CG42353, pgant10, CG7231, egh, Ppat-Dpck, sordd1, ND-13A, Tnpo-SR, CG4984, bru2, CG15923, cic, gry, Tfb1, CG3764, Nbr,
CG34250, l(2)gd1, tamo, CG10494, CG34317-RA, WASp, Mrtf, CG32194, lig, Pex13, Spn27A, Rab21-RC, Coa7, CG12772-RA, Sar1, vls, grh, CG1620, B-H2, DopEcR, PIG-G, tapas, CG3164, Rh7, Sc2-RA,
CG6537, CG7966, bur-RA, CG4896, BCL7-like, Nup188, IP3K1, CG31102, Pdi, Dh31-R, CG16953, wap, t, Su(H), Synd, CG32313, MAPk-Ak2, Abd-B, CG17321, BomT3, Cul5, CG6276, Nlp, Plp, Mbs,
Chsy, ImpL2, CG7920, betaGlu, Lnk, solo, Ttc7, Trxr1, Sec10, Dtwd2, Rac1, c12.1, GlyT, RpL35, swm, Cdc50, Unc-76, Csk, RpS24, cmet, CG4338, ths-RA, CG31516, CG32032, shakB,
CG12112, CG30423, Drgx, ytr, CG44153, Slob, Pif1A, CG34144-RA, CG16849-RA, Sec61alpha, Taf5, CG31886, Mccc2, CG14561, CG31392-RA, SRPK-RB, Taf2, TrpRS, CG8569, Sf3b6, Vha16-5, noe-RC, cpa, P5cr, Tmhs,
Ask1, fog, CG16936-RA, Shrm, cav, sdt-RB, CG14966, Nph, CG12301, CG31232, Dcr-2, Sec61gamma, Cyt-c1, CG18135, CG4293, Nf-YB, raptor-RA, Fer1HCH, CG42535, Scp2, CG42497, Sap30, CG6511, Aldh7A1, Pvr-RA,
PGAP5, CG30120, CG6847, Nmnat, CG30491, kal-1-RA, ed, CG42496, smg, Mrtf-RC, DCTN3-p24, Ank2-RH, CG45428, CG13293, l(2)k10201, fl(2)d, Karl, Rrp4, PEK, CG32452, CG10343, CG2926, Rcc1, mge, eIF6,
CG1677, n-syb-RD, Mfap1, Pgi, hbn, phtf, CG13151, CG14442-RA, Kul, Afti, CG12977-RA, bowl, Con, SPE, r-l, Uch-L5, mri, Usp1, mldr, CG5618, Piezo, ttk, trbl, trus, Rbf2,
CG10479, stc, RpLP0-like, Vha55, CG42512, Rim, Gr63a, Cyp6a17, ATPsynG, clu, SmD2, Pex14, bun, Xe7, Sting, Pka-C1, mbl, Best1, CG16753, Ugt35D1, CG33679, CG43121, Top2, pcx, CG15267-RA,
RpL12, Tnpo, Ptp10D, ND-B17, COX7CL, Upf1, mgl, Mcm6, tho2, BcDNA, Scgbeta, stnB, CG4446, CG33791, CG16974-RA, Tim10, SF1-RA, qless, CG8668, snama, CG11357, cue, CG10654, E5, psq,
CG4313, CG15930, sip3, gudu, Girdin, how, mRpL13, CG14657, Ent2, cyc, AQP, CG10353, Cp110, Hibch, CG15390, Tango11, MsR1, 0670, ThrRS, CG13319, CG8788, CG9599, CG4467, UQCR-6.4, Sfxn2,
MED1, ATPsynepsilonL, barc, Fmr1, Lamtor5, Cdk5alpha, pre-mod(mdg4)-N, Tg, IP3K1-RA, CG31798, NfI, CG13654, AdamTS-B, snf, CdGAPr, mthl10, mrt, blot, CG2147, mtgo, Bet1, CG3609, tutl, CG31392, Tti1,
CG7824, Hou, CG9737, salr, NAT1, Klp67A, sas, mof, shv, CG4619, Ntmt, Ugt37D1, Or67b, CG16751, ash1, SPoCk-RC, CG32264, vig, mus201, alt, CG14907, fuz, Irp-1A, Arf1, B52,
mRpL12, PlexB, 14-3-3epsilon, CG5026, CG15120-RA, Tsp42Ea, Tbce, l(3)82Fd-RJ, CG6126, Obp99b, CG14441, LManII, CG15536, Membrin, Mul1, CG6845, Spt6, Syx7, CG12024, Det, RecQ4, ssp3, CG6984, Vml, CG11191,
Myc, RpL10Ab, Inx3, Nup62, dmpd, Uros1, CG12531, Tango9, CG9667, Acox57D-p, CG11790, dap, Tbc1d22, elk-RA, Jwa, Dgp-1, CG14965, CG6254, mRpL1, mTerf3, Rbf, Pus1, CG14696-RA, CG42389-RG, RpS28a,
Reg-5, Sqor, CG31036, Hmgcr, bbg-RC, CG17271, CG11808, CG5757, HIP, CG13192, CG17829-RC, LKRSDH, CG14408-RC, eIF4G2, Ublcp1, CG1572, tlk-RC, Fatp3, Kdsr, Alp12, dp-RC, foxo, Cnb, CG7881, Snx16,
HisT, Adk2, zfh2, CG4853, CG42675, Agpat3, Spn42Dd, CG6961, koi-RA, futsch, CG10348, pyr, CG14853, CG3594, Drep2, AIF, CG15641, Spp, ph-d-RB, blow-RB, Fbxl7, CG46339, CG42541, Acadvl, Sry-delta,
Ncc69, CG42795, pre-mod(mdg4)-P, unc, Fatp1, pod1, bin3, Ipk1, Roe1, btz-RB, Cpr, loaf, rgr-RA, TyrRS, Phae1, Fili-RC, Syx5, Myo31DF, CG13640, PMCA, sNPF, aux, Alg7, TfAP-2, CG5516,
RYBP, okr, CG33792, app, 128up, garz, Tektin-C, CG12991, ap, Taf4, CG42492-RC, CG4629, Idgf3, Sfp26Ad, Sap-r, Hs3st-A, AP-1gamma, CG14903, CG11138-RC, mRpS23, CG18249-RA, CG6420, CG32016-RC, IKKbeta, lva,
Droj2, CG6923, CG4927, CG34347, CG8046, mTor, CG3793, CG32685-RC, esn, TAF1B, for, CG15141, CG32920, ERp44, Nlg3, mRpL17, cyr, dgt1, CG8301, CG7884, eIF3l, ABCD, rgr, EMC6, lili,
alpha-Man-Ia, CG8516, bocks, Ras85D, Pfk, CG3641, prage, AttA, Rtc1, L2HGDH, SKIP, CG10508-RH, mino, Pka-R2, CG42268, Aats-lys-RC, CG6316, Tep4, yin, CG4856, Rae1, CG17124, koko, Use1, CycC,
APP-BP1, Pfrx, Smyd5, fws, GlcAT-P, Vha13, SREBP, nrm-RB, KP78b, lincRNA.331, fne, 5-HT7, Su(var)3-7, Zfrp8-RA, Dr, msk, Oatp30B-RC, aop, phu, CG7945, rad50, Srp14-RB, dpr6, AP-2sigma, tai,
RpS15Aa, und, homer-RB, CG42663, capt, bbc-RB, CG12237, CG8128, CG7378, slif, Mgat4a, CG33914, Ibf2, Blos4, CG2993, simj, Octbeta3R, Bgb, RpS27, CG14132, Vti1a, RpL37-1, grau, polybromo-RA, CG33558-RA,
CG32452-RB, CG14710, Fum1, CG13202, peng, Trf2, CG4424, CG31367-RA, bsd, PolE1, Pcyt1, CG4455, CG8728, CG13806, CG9107, Hr96, CG11035, Tsf2, CG34135, Pp1alpha-96A, dpr14, salto, S6KL, VhaSFD, LManI,
DmsR-1-RA, BBIP1, CHES-1-like-RB, Su(z)12, Dak1-RA, Set2, CG11961, Pgant6, SCAR-RA, Rb97D, Spn77Ba, CG13148, san, Fsn, CG2159, Elp2, Arl4, pyd, CG16972, Sec22, eEF1gamma, Ca-Ma2d, CG17249, Msr-110, Agpat2,
Kyat, CG14767-RB, P58IPK, Spec2, barr, sced, CG14764, CG5013, Cyfip, JMJD6, CG30414-RA, eEF5, CG17841, Cyt-c-d, Su(Tpl), dock, CG11825, tbrd-3, Sema2b, CG12818, CG17721, Rab35, CG44006, ovo, Elp5,
CG32536, CG13760-RB, Nuf2, PIG-F, Sec24CD, CG14082, skl, spn-A, CG5708, sdt, Mcr, Tbca, Ufl1, TfIIB, scb, Vps13B, CG30154-RA, CG42516, CG1602, Ndc1, CG14817, lncRNA:noe, scramb1, CSN5, CG14860,
CG15533-RA, Bicra, Nplp1, Adck5, Ae2, CG9288, Sps2, Epg5, CG32280, Taf6, Sin-RC, wdp, sno, Dys, side, CG12935, nudC, ana2, bdl, Frq1, EcR, Megf8, ifc, CG34398, brp,
alpha-catenin-related-RA, OtopLc, Vps36, cpx, CG42788, DCTN2-p50, CG13202-RA, CG11178, Rab4-RB, Pde6, wrd, CG11050, dor, unk, mtSSB, CG11986, nkd, fand, mt:ATPase6, sfl, CG12010, shot, PRL-1, roq, CG11963-RB,
NdufV3, Mvd, aurB, Smyd4-4, CG4942, elav, TfIIA-S, CG10338, Sirt1, G9a, CG31705, BI-1, Elp6, Nup154, CG14446-RA, Plekhm1, Vps60, CG10344-RA, CG30022, P32, Papss, Pi3K68D, CG18081, Spn-RA, CG10165,
gig, SK, mAChR-B, glu, CG31673, CG8446-RE, GstE2, CG4660, mia-RB, tai-RA, CG6574, CG17734, Alg3, CG12129, dpr17-RA, CG42663-RB, CG6154, CG8379, erm, CG33181, CG4975, mthl7, HSPC300, mRpL53, Cdk8,
CG10332, CG9265, run, crok, GstE14, Galphao, CG5323, CG34331, fs(2)ltoPP43, sqd, mtDNA-helicase, Ak3, BcDNA.GH02340, CDK2AP1, Ccz1, scf, blot-RB, CG13920, stau, Pvr-RF, cag, 5-HT2A, PP2A-B'-RK, Cyp28a5, CG10550,
Psa-RC, CG2685, nuf-RB, Cds, CG32626-RD, CG42374-RA, ken, Xrp1, Pdxk, drk, ctp, mRpS25, Rabex-5, Cys, osi, BEAF-32, PIP5K59B-RE, Prx6005-RA, CG5835, wb, spn-B, Cox17, rho-4, sky, Dop1R1,
CG17032, CG34200, CG15375, gcl, CG3700, Ntan1, sug, RpS7, abd-A, scu, CG13315, CG33116, Hsepi, CG33635, cv-2, Bdp1, CG33171-RE, CG15744-RA, sov, CG14764-RB, cm, pea, CG18528, NSD, Dpp10,
Lnpk, CG1703, Wsck, CG6425, CG12863-RA, CycT, Mipp2, pre-mod(mdg4)-U, CG7737, CG33639, CG16799-RA, mei-W68, CG34411-RB, CG32225-RA, RpS14a, Pgm2a, CG6230, jumu, CCT4, IM18, NetB, Tom40, CG6833, CG11123, chm-RA,
Rlb1, RpL26, Fuca, nmd, nAChRalpha2, shn, CG17338, CG31619-RB, fz4, PXo, Neos, CG9368, Pop5, Ufd4, Pcmt, sicily, CG3358, CG17370-RC, CG14036, CG11756, Ubqn, CG42458-RA, form3, CG4806, alpha-Est10,
CG34212, CG32447, lds, CCHa2-R, Mtmr6, CG18507, Snx27, tmod, mIF2, CG45088, mod(mdg4), CG12107, CG30285-RA, sut4, CG14229, CG3702, CG42321-RH, Mur11Da, Pdzd8, Etfb, CG30099, eys, PAPLA1, CG11983, rho-7,
CG11367, Dgk, ND-PDSW, cv-c, CG5726, CG10283-RB, TyrR, UGP-RE, CG33260-RC, SAK, goe, dbo, klg, Pcd, pcm, Eph-RC, SP2353, Naa30A, PP2A-B'-RC, CG34132, Pis, CG12219, CG14194, NtR, Bin1,
CG15742-RC, Su(var)2-HP2, unc-13-RB, CG1774, CG14830-RA, CG34001-RA, SMC2, Oct-TyrR, Mau2, CG15098, eIF2beta, CG42455, Egfr, su(sable), CG15456-RA, CG16700, Nop60B, TM9SF2, CG32645, CG17574, CG9016, PGRP-SA, CG13760, Cyp318a1, sns-RA,
VhaPPA1-1, mRpL35, CG13893, CG31441, Rack1, CG10747, NT5E-2, Wee1, CG11844-RB, Sec13, fred, CG3061, ckn, Vps16A, CG32741-RA, CG34203, Nsf2, CG14235-RA, CG4565, CG4025, pita, Glyp, kek5, CG13954-RB, CG18549,
qvr, Rnf146, l(3)04053, Spt20, rg, Brf, CG32647, Prp40, Xrcc2, PCID2, cpb, Caper, CG45086, zormin, spin, CG10366, Fcp3C, wls, CG6788, pit, BcDNA.GH06032, GM130, CG40191-RB, CG41099, Gdh,
GstE7, Aprt, DCTN6-p27, Abl, dpr15-RA, CG41452-RA, upSET, CG42697, CG16986, Mat1, CG34199, Sec16, CG10307, Nrx-IV, l(2)03659, MED22, l(1)G0320, CG44004, ncd, Dhc16F, rost, CG9674, Spn88Eb, CG9205, qkr58E-1,
Rpt3, Cad99C, Rab3, CG13165-RA, Shark, CG32017, CG6761, BomT2, CG9945, CG44085, CG9875, CG3918, CG42245-RA, CG3651, emp, slpr, CG7011, CG15523-RB, luna, CG3955, shtd, dpr1, CG10550-RB, CG31287-RA, Sec15,
Argk1, CG1582, pr, mld-RA, Pvr, Rfk, exex, Alg2, plx, CG40191, CG33303-RA, CG10376, BBS1, Bacc, SCCRO4, CG14321, Pal1, Debcl, CG3168, CG4887, Ercc1, m-cup, CG10727, Bx, Syt1,
CG31051, glo, mRpL4, dlg1, RtcB, Rrp47, CG10126, Klp64D, RpS11, CG13501, mRpS17, dod, mio, CG17734-RB, fmt, CG8892, HtrA2, Drep3, cdi-RA, plu, PAN2, shg, Acat2, SLIRP1, CG17327,
CG6398, Smurf, mip40, lectin-24A, cl, loj, beat-IV, chrb, bam, CG34212-RB, EndoA, CG2124, Tcs3, CG3045, PIG-Wb, CG44532, CG34033-RA, CG32856, CG9691, CG14591, CG5390, Rint1, mEFTu1, Ip6k, CG3815,
mRpL46, RhoGAP100F, CG14292-RA, CG4768, CG42748, slow, TTLL4B, CG32052, CG5569, par-1, Cf2, Best2, mamo, jagn, Ctps, RpL7, CG14339, eEF1alpha2, lbk, Vps8, pre-mod(mdg4)-AB, spag, CG44040, CG44194, Socs16D,
l(2)k14505, CG10508-RG, P5CDh1, CG8079, Pde11, Nos, Mocs1, CG1142, Abcd3, Csgalnact, RpL32, CG6023, CG15335-RB, CG31103, PDCD-5, az2, Ipp, SCAR, CG14656-RA, jbug, tsl, PIP5K59B, Pka-R1, msi, beat-VII,
CG11409, SmE, Mtl, Daao1, mmd, Grik, dnc, CG32428-RA, CG32195-RA, CG14879, cnk, Nmda1, ebi, dpr9, Ent3, CG17544, mfas-RG, Tmf, CG2790, Kdm4B, Prestin-RA, CG1540, Pdk, kar, AstA-R1,
POSH, wapl, Prtl99C, cmb, CG13978, crol, ND-SGDH, CG31548, Gtp-bp, NetA, CG15456, Cdk5, CG13373, Mad, Hyls1, CG9304, Bap170, CG32473, Btnd, Rassf, CG2017, dysc, Vps35, CG43293, CG12531-RA,
Snx1, Rrp6-RB, CG30427, CG31342, S6k, Irp-1B, Dh44-R2, CG9467, CG2930, Gbeta13F, mia, CG2004, CG5535, Myt1, ab, orion, Pen, anox, CG3500, Ns1, CG31650, side-VII, CG16888, px-RC, mid,
eIF3d1, CG31064, frc, Duba, tefu, CG5986, nudE, MAGE, Rtf1, CG10543, RpL3, Vha44, CG10512, PGAP1, CG10898, Nufip-RA, CG5509, CG4615, CG9281, Ak6, homer, Vrp1-RE, CrebB, pan, Dis3,
CG15404, Gs1, side-VI, Mgstl-RA, CG6565, RhoGAPp190, bsf, lola, CG8001, Map60, Hip1, CG42232, U2af50, CG14664-RA, CG1910, Ocrl, Rpn1, Rme-8-RA, Pde1c, sbr, La, Aplip1, Polr1H, Reg-2, rdgC,
Lkb1, Tbc1d8-9, CG11136-RA, ena, subdued, Rpp25, puf, rk, CG17712, chico, IA-2, CG1943, CG18302-RA, Vps24, robo3, Tpi, CG17075, dah, CG1309, Rfx, Meltrin, Ssl1, CG33453, Zip88E, CG6891,
shps, Gli, Dip2-RA, Ugt86Dd-RB, vsg, Prp5, CG13014, CG7382, Fbl6, Rab14, CG2852, Rif1, Madm, Gpat4, CG6843, CG15019, B-H1, Wdr24, ND-B14.7, Itpr, eas, mim, CG9406, CG5068, Rab2,
ORMDL, Ptp99A, GABPI, Son, Adi1, Gr5a, Cenp-C, Mst36Fa-RA, CG15803, srw, Lztr1, CG32158, jus, alphaSnap, rhea-RA, Ns2, CG34033, Pex16, Mct1, CG6282, COX6B, CG42239-RA, Atac3, CG4610, gish,
sd, CG14935-RB, CG11537-RA, CG11699, raw, CG44314, RluA-2, CG5364, CG42806-RB, Past1-RB, MRP, PolE4, Nup358, CG18428, fu, prod, l(2)34Fd, CG4291, emb, Aduk, trio-RA, CheB42c, CstF64, Pbp49, CG15533,
CG12379, Ehbp1, Sec71, CG46314, Setx, Pli, HisRS, put, COX7AL2, Srrm1, CG5116, tgo, NPFR, CG12134, Ranbp21, D1, CysRS, apt-RB, Cyt-c-p, CG4374, GatC, CG11426, CycH-RA, PolrMT, ast,
qtc, PGRP-LA, CtBP, ct, l(3)76BDm, RpS10a, CG32158-RE, Tmep, kek3, LSm3, wmd, svp, CG11838-RB, CG14450-RA, GXIVsPLA2, CG11779-RA, osy, Tim17b1, Apl, CG9344, CG12402, dpr12-RB, SLO2, Mpc1, CG8020,
sr, Rrp6, Dif, RluA-1, Cep97, CG33228, 5-HT2B, Rme-8, abo, Ets21C, CG32473-RB, Mettl3, Sce, ZnT77C, Hem, Dyrk2, Cerk, apolpp, boi, blp, CG43163, Usp2, CG15404-RA, CG17597, CG15097,
INPP5E, Mat89Ba, CG32944, Ing3, Teh2, CG32316, Liprin-gamma, Clk, SdhB, alc, CG4294, GstE12, CG42450, CG43102, Spps, CG46308, sqh, plum, CG11779-RB, zfh1, oaf, Cortactin, CG43078, CG7006, Br140,
MED10, peb, CG8490, Hnf4, CG10151-RD, Eaat1, mxc, CG13229, PICK1, trn, corto, PIG-Q, awd, Polr2J, CG15525, CG15673-RC, Bug22, Tep2, CG8281, CG8814, SdhA, l(2)k01209, Polr2F, Octbeta2R, CG31959-RB,
RpL35-RA, mu2, CG8323, CG8642, VGAT, CG9135, Orct2, aus, CG10984, nolo, CG3829, stai, SuUR, Ugt316A1, Taf10, ed-RA, CG42322-RF, AGO2, CG7789, Mnt, CG14968, PIG-B, na, kipf, Baldspot,
ATPsynC, gprs, RecQ5-RB, RecQ5, l(2)k05819, shf, CG9902, CG15460-RC, Dh31-R-RA, CG33515-RA, mav, CG33047, CG10089, Vang, CG15528, slo, Arms, uncNacbeta, Rpt4, nsl1, CG15912, CG11095, CG14223, CG6479, PGRP-LD,
Bcat, CG42360, ghi, CG14562, Cyp18a1, TM9SF4, Ns3, Rpn12, dwg, Rrp42, CG17746, mRpS22, Papss-RD, egr, CG34371-RA, CG15771, ND-MWFE, CG12012, vg, sgl, nclb, dve, Snap29, Dph5, DnaJ-H,
beat-Ia, CG18259, amon, OtopLa, Wnt4, CG9628, CG2887, CG14864-RA, sesB, arx, Cht2, asf1, Arl2, mRpL33, CG45049, r, VhaM9.7-a, brwl, asp, Kap-alpha3, Rgk3-RC, CG1103, Pkc98E, PSMG1, Mcm3,
CG6959, BomBc3, Ythdc1, tal-2A, CG12012-RA, mei-38, woc-RB, Psf2, CG17839, CG4286, LeuRS-m, CG31176, Dab, CG34164, CG31626-RB, Cth, CG43347, Gmer, CG1607, grn, CG14103, Chd1, tth, skpB-RA, CG13775-RA,
CG2082, Dus4, CG8545, CG12643, DnaJ-1, Pgant7, CG2641, CG11030, CG30269, CG13404, Bbd, cal1, CG16903, Ca-beta, spd-2, CG2065, CG8841, BcDNA.GH04802, Fnta, Cyt-b5-r, CG9067, Rab18, yem, CG11858, C3G,
CG17078, Orct, CG13739, CG4497, Grp170, be, CG11999, CG11352-RD, Cyp4p1, RhoU, mnb, CG15082, CG34330-RA, CG34353, Cen, CG42337, CG17193, spi, CG10208, Trissin, CG10151, CG4022, CG7370, Mtr4, CG5611,
RanBP3, CG15211, gb, CG6454, CG9471, sbm, CG32333, sty, CG13055, Ccdc58, dpy, eEF1alpha1, Letm1, mRpS14, Cip4-RB, CG33960-RB, Taf8, Tango2, anne, ItgaPS5, CG31869, CG7394, hrg, Tfb4, Cyp4s3,
Rab3-GEF, CG34015, Ndf, Spn55B, cry, Tet, D19B, Ddc, JTBR, Galphaq, CG17612-RA, spartin, GILT1, CG31759, MCTS1, CG11474, Rbp6, CG31999, Ppa, CG17652, CG8613, Chmp1, CG2269, CG14259, Kdm5,
Irbp18, Orp8, O-fut2, Exo84, Kdm3, CG11127, yellow-f2, Smg6, CG12929, smid, CG32091, cv-d, CG4860, Ccdc56, Pvf2, CG15877, Rpn13, 3, CG1636, CG14085, CG10467, tok, Wbp2, CG14073, mal,
trn-RA, SC35-RB, CG11674, trio-RE, cenB1A-RB, rho-6, CG34106-RA, tko, CG11562, CG11872-RA, Drsl1, Prp16, CG15642, CG43850, CG31287, CG2246, l(3)07882, l(2)not2, CG14200, Alh, Tailor, Sbat, AnxB11, Rgk1, Chchd3,
pps, CheB93b, CG11980, CG10631, Ugt301D1, Nedd8, Taf9, CG8586, Keap1, CG16804, aralar1, Ir60e, Pi4KIIalpha, RalGPS, aPKC, Nup75, Arts, Hmr, Spase25, GstE3, RhoGAP68F, CG33632, Cnx99A, CG43796, Spt5,
Cbp53E, CG30116, CG43103-RA, Bet5, gol, CG13784, CG4611, ncm, CG1371, spas, Ada2b, Hexo2, Camta, CG4037, Mid1, Xbp1, Fam92, Ciao1, fru, GstZ2, RpL11, CG7878, CG12877, itpl2, vret,
RpS2, Pex11c, l(2)k05819-RB, dpr4, CG10321, l(3)73Ah, Lcp9, kuk, Lar, CG9896, CG32767, mst, CG18249, CG7407, CG10365, ktub, CG12896, Vps53, CG12948, Nak, mRF1, CG18659, lama, Rsbp15, galectin,
QIL1, CG31689, CycE, dnt, Hsp27, CG14629, Sam-S, Hira, Sulf1, OXA1L, CG9784, lost, CG17209-RC, Jra, dome, drpr, Spn, CG44088, hwt, Gem2, tsr, ITP, Mal-B2, ND-B14.5A, lolal,
rdx, HemK1, Uvrag, TM9SF3, RhoGAP93B, ABCB7-RB, Hrb87F, Tob, Galt, Vinc, Gpdh3, Cyp311a1, MtnF, vih, Rrp46, DCTN5-p25, Rac2, Prosbeta6, U2A, gammaSnap1, ems, gdl, CG2021, Su(dx), Fitm,
caps, pyx, p47, CG34155, Vha26, Irk1, Mkk4, RpL18, CASK, Khc, Syx18, RpS14b, Flo1, fra-RA, Tgs1, lbe, Dlc90F, Tsp86D, woc, CG15133, Surf4, CG8204, csw, CG10383, CG8034,
Ts, CG8321, Alk, Nrt, sNPF-R, CG6418, SsRbeta, ND-B15, Roc1a, sca, GramD1B, Grip91, CG33981, CG12213, CG11560-RA, Den1, CG2747, Gbs-70E, CG14641, CG10222, mRpS30, CG16717, sbb, wkd, ced-6
